GO term: UDP-glucose transmembrane transport
Species: Macaca mulatta
Database: Gene Ontology annotations
Description: The process in which UDP-glucose is transported across a membrane.
Identifier: GO:0015786
Parent terms: is a pyrimidine nucleotide-sugar transmembrane transport
Aspect: biological process
Evidence codes: IBA biological aspect of ancestor; IEA electronic annotation

Genes annotated directly (2):
- SLC35D3 (solute carrier family 35 member D3): involved in, IEA
- SLC35H1 (solute carrier family 35 member H1): involved in, IBA
